Organism: Homo sapiens
Source: Probes & Drugs

Targets (4):
- TNKS2 (tankyrase 2): biochemical pActivity 4.66
- PARP10 (poly(ADP-ribose) polymerase family member 10): biochemical pActivity 5.62
- PARP2 (poly(ADP-ribose) polymerase 2): biochemical pActivity 4.72
- PARP15 (poly(ADP-ribose) polymerase family member 15): biochemical pActivity 5.96

Compound: ART-IN-1
